Organism: Homo sapiens
Source: Gene Ontology annotations
Aspect: biological process
Evidence codes: IDA direct assay; IEA electronic annotation; IMP mutant phenotype

Genes annotated directly (3):
- AFG3L2 (AFG3 like matrix AAA peptidase subunit 2): involved in, IDA PMID:27642048; IDA PMID:28396416; IEA
- PSEN2 (presenilin 2): involved in, IMP PMID:21285369
- SPG7 (SPG7 matrix AAA peptidase subunit, paraplegin): involved in, IDA PMID:28396416; IDA PMID:31097542

Further genes annotated to more specific terms (3):
- UCP2 (uncoupling protein 2)
- MCUB (mitochondrial calcium uniporter dominant negative subunit beta)
- VDAC1 (voltage dependent anion channel 1)

GO term: regulation of calcium import into the mitochondrion
Any process that modulates the frequency, rate or extent of calcium import into the mitochondrion.
Identifier: GO:0110097
Parent terms: is a regulation of calcium ion transmembrane transport
Regulates: regulates calcium import into the mitochondrion
Child terms with annotated genes: negative regulation of calcium import into the mitochondrion (3)
